Gene list: EPI-2603-1 (PTTG1)
Species: Homo sapiens
Database: Harmonizome dataset NURSA Protein Complexes
Set type: protein complex
Association: protein-protein complex associations by identification of protein in complex recovered using IP-MS
Measurement: protein complex by immuno-precipitation followed by mass spectrometry

Genes (92):
LARS1 RFC2 HSPA2 NUMA1 RBBP7 PTTG1 HSPA5 TUBB4B MARS1 MROH8 DSP EPRS1 TOP2A RCOR1 LDHA DNM1L SMARCA1 HSPA6 CSTA SBSN DDX39A GTF2I AGRN ACTG1 GAPDH
RARS1 EEF1A1 ANXA1 UBQLN1 TRAPPC8 PDIA6 MATR3 KDM1A HSPA1L NDST3 GSE1 LMNA ESCO2 TUBB6 TUBB2A MICALL1 VPS45 IARS1 ZNF251 RCOR3 RPS3 HDAC1 RBSN HSPD1 ARHGAP21
HSPA4L DARS1 LAMC1 HNRNPU HSPA1B DDB1 RUVBL2 EEF1D TUBA3E HDAC2 DOCK2 HNRNPK EIF4A1 PCBP1 HSPA8 LAMA5 VIM DNAH5 TUBA1C ZMYM3 DDX5 HSP90AB1 EEF1A2 HMG20A HSPA1A
MAD1L1 PTTG2 SNAP29 HSPA9 PCMT1 HMG20B PACSIN2 UBQLN4 JUP TUBB TARDBP DSG1 ACTG2 B3GLCT HSP90AA1 POLDIP3 HSPB1
